# ZNF347 (zinc finger protein 347)

Organism: Homo sapiens
Source: ChEA3 tissue library, upper GI
Content: genes co-expressed with the factor in samples of this tissue

Co-expressed genes (300):
MCF2L2, PCMTD1P2, RP11-44F21.4, MAPDA, KCNV1, RP11-365D9.1, RP3-405J10.5, FAM221A, ATP5PDP4, C4orf36, RPS10P28, MGAT4C, COX7A2, GABPB2, RAX2, GRAMD4P3, PARP15, SIDT1, RP11-392P7.1, WFDC2, HTN1, CCDC144A, AC022182.2, ITK, LYN,
CCDC122, FAM228B, MPLKIP, AC091493.1, SEC14L6, SINHCAFP2, CFAP69, ALPK1, NKAPD1, SUMO4, TRIP11, SPINK9, PKNOX1, CHN2, SHISA9, GGPS1, RAB3IP, POU2AF1, RPEL1, MDM4, RPL35P1, RP11-543B16.1, ZNF253, RP11-377D9.1, KCTD9P4,
ACTR3C, TMC2, GNRHR2, ZNF480, CLN5, RNFT2, RPL32P3, ZC3H11D, IGHVII-30-43, SLC35E3, HELB, FCRL5, RP5-1000K24.2, SPTLC3, RP11-550C4.4, SELENOH, KYNU, MARK2P11, AC004556.1, MAB21L3, TLR3, METTL21A, PDZD7, ZSCAN5A, FSTL4,
TFPI, SPATA6L, MPV17L, SYT12, PCF11, ZNF114, DPRXP6, CYSLTR1, FSIP2, CDH26, OR5AM1P, ADAMTSL3, ZNF471, RP11-402G3.6, USP49, KRT42P, CCL5, GTF2IRD1P1, ORC4, PROSER3, SLC35D4, ZNF141, SSX8P, IDO2, METTL2B,
ZNF37A, AC004813.1, TMEM236, TNFSF11, AHI1, LCLAT1, CTB-167G5.6, FYB2, SCGB1A1, AP005901.1, CCDC60, TCEANC2, TTC7B, RP4-552O12.1, RAD51D, MMS22L, INTU, RP11-81A1.3, TNFRSF9, TMEM212, STOML1, RP4-799G3.1, RP3-509L4.3, RP11-678L1.1, GPR137C,
RBPJP5, HLA-DQA1, SHISAL2A, ZKSCAN3, FBXO15, PCDHA4, MACC1, POMP, RPAP2, RP11-222O23.1, HTN3, RP11-252C24.2, RP11-324H7.1, MRPS15P1, RP11-580J4.1, ALOX5, TBC1D8B, MIPOL1, PRR5L, CFAP251, CACNG8, RPL5P16, CACNB4, GREB1, GTF2IRD2,
L2HGDH, HSD17B13, PRAMEF30P, ZNF486, WTIP, CHST9, DAPK2, MT-ND3, SNX22, RP11-749H20.3, ASTN2, TAF8, CTD-2089O24.2, KPNA5, USP33, RPS6KA5, TRIM69, CA5A, GAGE1, CTC-499B15.1, AC024082.3, INGX, SPAG4, RP1-107N3.2, KRTAP4-11,
ZNF562, TMEM45A, PCDHGA6, OR11Q1P, DTWD1, RP11-102M11.1, C15orf40, ZNF785, RPL7P41, RPS4XP5, PEX3, RCC2P3, ZNF493, GPR82, CT45A9, SAG, ELF5, STK33, SLC4A5, RP11-570J4.2, PAOX, CTB-167G5.3, ARHGAP28, ZNF248, ASB3,
OR4C7P, ADAM32, DBF4B, LETM2, NPHP3, RP11-66C24.1, RP11-453O22.1, IGLJCOR18, WDPCP, MTCYBP6, ZNF445, CICP27, RP11-804M7.2, ATG10, SZT2, FGD2, OR4G3P, ACP7, HTR3C, CDKL5, RIMKLA, GFI1B, CLEC12A, MCMDC2, BRD7P2,
RPL12P38, ORC6, CHST12, RP11-802H3.1, RP11-451J24.1, CEP70, ZNF37BP, C2CD3, RNF125, PHF7, AC073135.8, CICP6, RP6-14C6.3, RP11-111M22.2, FBXL2, SSTR2, DUX4L31, SLC9A4, TBCA, PSMC1P13, CLUHP8, ZNF626, KLRD1, RP11-72I18.1, GS1-345D13.1,
SLC4A1AP, NAP1L4P1, CHCHD5, RPSAP64, RPL35AP4, RP11-546M4.1, C2orf92, RP11-348M3.6, FBXL13, FAM231A, KCNE4, AE000658.30, REL, GML, PGBD4, SLC13A1, RPL23AP56, RP4-669B10.6, MTRNR2L12, SCD5, ARHGAP15, CRX, CBX1P5, CFAP54, ACBD7,
TMTC3, DNAAF4, FTLP4, RP11-52B19.10, SLCO1A2, DDHD1, XAF1, TNR, CTC-281M20.3, ADAM12, RP11-841C19.4, SLC13A3, NOPCHAP1, RP4-730D4.1, RP3-358H7.1, RP11-335M9.1, SPCS1, TRIM51FP, OPHN1, SLC7A14, CNGA2, RP1-107N3.1, CCDC169, DBIL5P2, MTND6P16
